Organism: Homo sapiens
Source: ENCORI (starBase), predicted sites supported by Argonaute CLIP-seq

Targets (1169):
AAGAB, AAK1, AASDHPPT, ABCA1, ABCE1, ABI1, ABI3BP, ABL2, ABLIM3, AC005192.1, AC008575.1, AC026464.6, AC068831.6, AC244197.3, ACBD5, ACOX1, ACSL4, ACTG1, ACTR2, ACVR1C, ACVR2A, ACVR2B, ADAR, ADARB1, ADD1,
ADD3, ADGRG1, ADGRG6, ADIPOR2, ADRB1, ADSS2, AEBP2, AFAP1, AFF4, AGFG1, AGL, AGPAT3, AGPAT5, AGRN, AHI1, AHRR, AKAP11, AKAP9, AKIRIN1, AKT2, AKT3, AL121594.1, AL121758.1, AL135905.2, AL136295.1,
AL136295.4, AL391628.1, ALDH4A1, ALDH9A1, ALX4, AMER1, AMOT, AMOTL1, AMOTL2, ANKFY1, ANKRD1, ANKRD13C, ANKRD17, ANKRD46, ANKRD50, ANKRD52, ANTXR2, AP3B1, API5, APLP2, APMAP, ARF3, ARFGEF1, ARHGAP18, ARHGAP29,
ARHGAP5, ARHGEF12, ARHGEF2, ARHGEF6, ARID1A, ARL15, ARL2, ARL4C, ARL6IP1, ARL6IP5, ARPC2, ARRDC3, ARRDC4, ASAP1, ASAP2, ASB1, ASPA, ATAD1, ATF3, ATP1B1, ATP1B2, ATP2C1, ATP5MC1, ATP5MJ, ATP5PB,
ATP6V1A, ATRX, ATXN1, AURKA, AVPI1, AXL, B4GALT1, BACH1, BAG4, BAZ2B, BBX, BCAP29, BCAR3, BCAT1, BCL2L11, BCL2L13, BEND7, BET1, BET1L, BLOC1S6, BMP2, BMP2K, BNIP3, BOD1L1, BRWD3,
BTBD7, BTG2, BTRC, BZW1, C1orf198, C1orf21, C6orf62, C6orf89, C9orf40, CACYBP, CAD, CALCRL, CALD1, CALM1, CALM2, CALU, CAMK1D, CAMKK2, CAPZA1, CAPZA2, CARD8, CARM1, CBFB, CBL, CBR4,
CC2D1B, CCDC43, CCDC88A, CCL22, CCND1, CCND2, CCND3, CCNT2, CCSAP, CCSER2, CD151, CD2AP, CD44, CD46, CD47, CD59, CDC14A, CDC42BPA, CDC42SE1, CDC50A, CDK12, CDK17, CDK5R1, CDK6, CDS1,
CDV3, CEBPA, CEBPG, CELF1, CELF2, CELSR2, CENPF, CEP350, CEP55, CEP85L, CERS2, CETN3, CFL2, CHD3, CHD7, CHGB, CHKA, CHL1, CHML, CHMP2B, CHMP7, CHORDC1, CHP1, CHST3, CHTF8,
CIAO2A, CISH, CITED2, CLASP2, CLCN3, CLDND1, CLIC4, CLIP1, CLN6, CLOCK, CMBL, CMIP, CNEP1R1, CNOT1, CNOT7, COG8, COL4A5, COLGALT1, COPS2, COQ8A, COX10, COX18, CPD, CPEB4, CREB5,
CREBL2, CREBRF, CREBZF, CRIM1, CRKL, CRNKL1, CRYBG1, CSNK1A1, CSNK1G1, CSRP2, CTCF, CTDSPL, CTH, CTTNBP2NL, CUX1, CXADR, CXCL10, CXXC5, CYB5R4, CYRIB, CYSTM1, DAB2, DAG1, DARS1, DAZAP2,
DCAF12, DCBLD2, DCLK1, DCP2, DCTN4, DDAH1, DDI2, DDIAS, DDIT3, DDIT4, DELE1, DENND11, DEPDC1, DEPDC1B, DERL1, DERPC, DESI2, DGCR2, DHCR24, DHX8, DIAPH1, DIMT1, DKK3, DLAT, DLG1,
DLG3, DLX2, DMAC2, DNAAF9, DNAJB9, DNAJC5, DNMT3A, DOCK3, DOLPP1, DORIP1, DPAGT1, DPF3, DSCC1, DUS4L-BCAP29, DUSP3, DUSP5, DVL3, DYNLL2, DYRK1A, E2F2, E2F3, E2F7, ECHDC1, EDA, EDARADD,
EDEM1, EDEM3, EED, EEF2K, EFCAB14, EFHD2, EGR1, EHD2, EIF1AD, EIF2S1, EIF3J, EIF4E, ELAVL2, ELK4, ELL2, ELMOD1, ELN, ELOVL4, EMC1, EMCN, EML4, ENOX2, ENTPD6, EPAS1, EPDR1,
EPG5, ERAP1, EREG, ERLEC1, ERO1A, ESYT1, ETNK1, F11R, F3, FADS1, FADS2, FAM120AOS, FAM13A, FAM171A1, FAM199X, FAM217B, FAM222A, FAM234A, FAM241A, FAM53B, FAM53C, FBXL5, FBXO45, FBXO46, FBXW11,
FCHSD2, FDX1, FGF2, FGFR1OP2, FHIP2A, FILIP1, FKBP10, FKBP5, FKTN, FLOT2, FLRT3, FLVCR1, FN1, FNBP1, FNBP1L, FNDC3A, FOS, FOXF1, FOXO1, FOXQ1, FRY, FST, FUBP1, FXR1, FZD6,
G3BP2, GALNT1, GALNT2, GALNT7, GAN, GASK1B, GFOD1, GFPT2, GGA3, GIT1, GJC1, GLCE, GMCL1, GMFB, GNA12, GNAS, GNG12, GNL3L, GOLGA1, GOLGA4, GOLGA8A, GOLGA8B, GOLGB1, GOLIM4, GOLT1B,
GOPC, GPAT3, GPBP1L1, GPRASP1, GRHL1, GRIN3A, GSE1, GSK3B, GTF2A1, GULP1, H2AC11, H2AZ2, HAT1, HDGF, HDIP1, HEG1, HEPACAM, HERC1, HGS, HHIP, HIF1A, HIPK3, HK1, HLA-B, HMGN4,
HNRNPA0, HNRNPA3, HOXA9, HOXB2, HSDL1, HSPD1, HTRA3, HVCN1, HYOU1, ID4, IDI1, IDS, IFFO2, IFRD1, IGF1, IGF2BP1, IGFBP5, IKZF2, ILF2, IMP3, INO80D, INPP5F, INTS2, IREB2, IRF2BP1,
ISOC1, ITCH, ITGA1, ITGA3, ITGA5, ITGA8, ITGB8, ITPK1, ITPRID2, ITSN1, JADE3, JCAD, KCMF1, KCNK1, KCTD12, KDM3A, KDM3B, KDM4B, KDM5A, KDM5B, KDM6A, KDSR, KIAA0319L, KIAA1549, KIAA1549L,
KIDINS220, KIF3A, KIF5B, KIN, KLHL24, KLHL28, KLHL3, KLHL6, KMT2A, KMT2D, KPNA6, KREMEN1, KRR1, KTI12, KTN1, LATS2, LBR, LCLAT1, LCOR, LEPROTL1, LETMD1, LGMN, LIF, LIN28B, LIN54,
LIN7C, LIPA, LLPH, LMAN2, LMBRD1, LMO3, LMO4, LMTK2, LNPK, LONP2, LONRF3, LOX, LPGAT1, LPIN1, LRATD2, LRP8, LRRC17, LRRC58, LRRC8D, LRRFIP1, LSM5, LSM8, LSS, LTBR, LUC7L3,
LYPLA1, LYSET, LZTFL1, LZTS3, MACROH2A1, MAFG, MAFK, MAGED1, MAGEF1, MAGT1, MAML1, MAN1A2, MAN2A1, MAP1B, MAP1LC3B, MAP2K1, MAP2K3, MAP2K4, MAP3K1, MAP3K11, MAP3K4, MAP4, MAPK1, MAPK11, MAPK1IP1L,
MAPK4, MAPK8, MAPKAPK2, MAPRE1, MARK2, MASP1, MAST3, MATR3, MAX, MBD2, MBD6, MBNL1, MCFD2, MCL1, MCOLN2, MDFIC, MDH2, MEAK7, MECP2, MEF2A, MEF2D, MESD, MGAT4A, MICOS10, MIEF1,
MKRN1, MLF2, MLLT11, MLLT6, MMP2, MPDZ, MPHOSPH6, MRPL12, MRPL16, MRPS25, MRPS7, MSANTD4, MSI2, MSN, MTF2, MTFR1L, MTHFD2, MTUS1, MYLIP, MYO10, MYSM1, NAA25, NABP1, NACC1, NACC2,
NAPB, NCBP2, NCOA1, NCOA4, NCOA5, NCOA7, NDEL1, NDRG1, NDUFV3, NECAB1, NECTIN1, NECTIN2, NEDD4, NEDD8, NEFL, NEO1, NET1, NFAT5, NFE2L2, NFIA, NFIB, NHLRC2, NHSL3, NID2, NIN,
NKAPD1, NKTR, NLK, NOTCH2, NOVA1, NPTX1, NR1D2, NR2C2, NR3C1, NR6A1, NRIP1, NRP2, NSD1, NSD2, NT5DC3, NTN1, NTN4, NUCB1, NUDT12, NUFIP2, NUMA1, NUMB, NUP155, NUP210, NUS1,
NUTF2, OAS2, OAS3, ONECUT2, ORC4, ORMDL1, OSBPL9, OTUD6B, P3H1, PADI2, PAIP1, PAK4, PALM2AKAP2, PALS1, PANK3, PANX1, PAQR3, PAQR9, PATL1, PAWR, PBK, PCBP4, PCDH17, PCDH18, PCGF5,
PDCD1LG2, PDCD6-AHRR, PDCD7, PDE12, PDE5A, PDE7A, PDE8A, PDF, PDGFB, PDLIM5, PDP2, PDS5B, PEDS1-UBE2V1, PEG10, PFKFB4, PGAM1, PGAP2, PGK1, PGM3, PGRMC2, PHB1, PHF12, PHF20L1, PHF6, PHKA1,
PHLDA1, PHLPP2, PHYHIPL, PI4K2B, PIGB, PIGM, PIK3CB, PIK3IP1, PIK3R1, PIP4K2A, PKM, PLAG1, PLCG1, PLEKHA5, PLEKHH1, PLXNA2, PLXNA3, PMAIP1, PNMA2, PNRC1, POFUT2, POFUT3, POLE3, POLR2G, POLR2K,
POLR3F, POLR3G, POM121, PON2, POU2F1, PPARA, PPHLN1, PPIL1, PPM1K, PPM1L, PPP1R12A, PPP1R9B, PPP2R1B, PPP2R2A, PPP2R5A, PPP2R5D, PPP3CA, PPP3R1, PPP4C, PPP4R2, PRC1, PRDX1, PRKACB, PRLR, PROX1,
PRP4K, PRPF38B, PRPF40A, PRPS1, PRRC2C, PRRG4, PRRX1, PSAT1, PSD3, PSIP1, PSMA4, PSMA6, PSMB2, PSMD10, PSMD12, PSMD5, PSRC1, PTAR1, PTCH1, PTGES3, PTP4A1, PTPN2, PTPN3, PTPN4, PTPRB,
PTPRF, PTPRG, PTPRJ, PTPRU, PUM1, PURA, QKI, RAB11FIP5, RAB27B, RAB35, RAB5C, RAB6A, RAB8B, RABEP1, RABGGTB, RAD23B, RAD9A, RALA, RALGAPB, RAP1B, RAP1GAP2, RAP2A, RAP2B, RAPH1, RASGEF1A,
RASGRP1, RASSF3, RBL2, RBM23, RBM25, RBM47, RBM6, RC3H1, RCAN1, RCAN3, REEP5, REL, RERE, REXO4, RFX7, RGL1, RGMB, RGS16, RGS4, RHOG, RHOQ, RHOT1, RIMKLB, RIMOC1, RLIM,
RNF111, RNF114, RNF125, RNF139, RNF14, RNF141, RNF144B, RNF19A, RNF216, RNGTT, ROCK2, RORA, RORB, RPL15, RPL28, RPS6KA3, RPUSD1, RPUSD4, RRAS2, RREB1, RRM2B, RUNX1, RYR2, SAR1A, SASS6,
SBNO1, SC5D, SCAF11, SCARB2, SCD, SCN9A, SCOC, SCP2, SDC4, SEC13, SEC62, SEL1L, SEMA3A, SEMA3C, SEPTIN3, SERINC1, SERINC3, SERPINE2, SERTAD2, SESN3, SETD2, SETD5, SETD7, SGCB, SGMS2,
SGPL1, SH3GLB1, SH3PXD2A, SH3PXD2B, SHARPIN, SHOC2, SIAH2, SIK2, SIKE1, SINHCAF, SIPA1L3, SIRPA, SIRT1, SKAP2, SKI, SLC16A1, SLC20A1, SLC20A2, SLC24A2, SLC25A13, SLC25A23, SLC25A36, SLC2A3, SLC30A1, SLC30A9,
SLC35D1, SLC38A1, SLC38A12, SLC38A2, SLC38A9, SLC39A10, SLC45A3, SLC46A1, SLC4A7, SLC71A2, SLC7A1, SLC7A11, SLC7A5, SLC7A6, SLC9A2, SLITRK5, SLMAP, SMAD5, SMARCD1, SNAP47, SNAP91, SNN, SNRNP48, SNUPN, SNX16,
SNX27, SOCS4, SON, SORBS2, SORL1, SOS2, SOWAHC, SOX5, SP1, SP6, SPATA2, SPIN4, SPRED1, SPRING1, SPRYD4, SPTLC2, SPTY2D1, SRD5A1, SRD5A3, SRGAP2, SRP19, SRPK1, SRRM2, SRSF1, SRSF11,
SRSF2, SRXN1, SSR3, ST14, ST6GAL1, ST8SIA3, STAM, STARD4, STARD7, STAT1, STAU1, STC2, STIM2, STIMATE, STK11, STK40, STMN1, STMN3, STX16, SUB1, SUMF1, SUMO3, SUPT16H, SUZ12, SYN2,
SYNGR2, SYNJ1, SYNJ2BP, SYPL1, SYT1, SYT4, SZRD1, TAB2, TACC1, TADA2B, TAF7, TANC1, TAOK1, TATDN3, TBC1D14, TBC1D4, TBK1, TBL1XR1, TBX3, TEAD1, TENT4B, TERF1, TES, TET2, TEX2,
TEX261, TFAM, TFPI, TGFBR3, TGIF1, TGIF2, THBS1, THRA, TIA1, TJP1, TK1, TLNRD1, TM9SF1, TMBIM1, TMED5, TMEM106B, TMEM123, TMEM129, TMEM161B, TMEM170A, TMEM185B, TMEM214, TMEM245, TMEM248, TMEM33,
TMEM87A, TMOD2, TMSB4X, TMX1, TNFAIP1, TNFRSF10D, TNFRSF11B, TNKS, TNPO1, TNRC6B, TOMM20, TOP1, TP53INP1, TPP1, TRA2B, TRAPPC10, TRIM22, TRIM24, TRIM29, TRIM33, TRIM37, TRIM4, TRIM56, TRIM71, TRUB1,
TSC22D3, TSPAN1, TSPAN14, TSPAN3, TSPAN6, TSPYL4, TTC14, TTN, TTYH3, TUBGCP5, TULP4, TUSC2, TWSG1, TXLNG, TXNIP, U2SURP, UBAP2, UBAP2L, UBE2H, UBE2N, UBE2V1, UBE2W, UBE3A, UBE4A, UBQLN1,
UCK2, UFM1, UGCG, UHMK1, UNC119B, UNC13C, UNKL, USP10, USP25, USP31, USP36, USP7, UXS1, VAMP3, VANGL1, VAPA, VAT1, VEGFA, VEZF1, VLDLR, VMA21, VOPP1, VPS33A, VPS37C, VTI1A,
WAPL, WDR36, WDR37, WDR7, WDR91, WDTC1, WEE1, WHAMM, WNK1, WSB1, WSB2, WWC1, WWTR1, XBP1, XPNPEP3, XPO7, XRN2, XYLB, YAP1, YIPF5, YOD1, YWHAE, YWHAG, YWHAZ, ZBTB10,
ZBTB18, ZBTB20, ZBTB21, ZBTB33, ZBTB4, ZBTB6, ZC3H6, ZC3HAV1, ZCCHC17, ZDHHC17, ZDHHC21, ZEB1, ZFHX4, ZFP36L2, ZFYVE21, ZHX1, ZIC5, ZKSCAN1, ZMYM2, ZNF100, ZNF106, ZNF141, ZNF184, ZNF207, ZNF217,
ZNF254, ZNF260, ZNF37A, ZNF382, ZNF532, ZNF567, ZNF587, ZNF605, ZNF614, ZNF623, ZNF638, ZNF703, ZNF710, ZNF711, ZNF721, ZNF74, ZNF746, ZNF81, ZNHIT6

microRNA: hsa-miR-199b-3p
